Adult Non-Hodgkin Lymphoma
Homo sapiens, Harmonizome dataset DisGeNET Gene-Disease Associations

Link: https://www.disgenet.org/browser/0/1/0/C0220605
Set type: disease
Association: gene-disease associations curated from genetic association studies
Measurement: genetic association by data aggregation from genome-wide association and other genetic association studies

Genes (344):
PDGFRB, UCP1, NR0B2, H4C11, SERPINA5, WLS, MTAP, H4C6, BRAF, TP53, TNFRSF8, PDLIM7, AICDA, CALM3, NBN, CLOCK, CASP10, RELN, KRT81, CDK2, TSPO, BCR, RBM45, CAT, DHX33,
RAF1, PSMB9, KLK3, BLM, TCL1B, BCL2, SOCS3, LOC105379528, LMNA, TLR9, PLXNA2, PER3, IL6, NCAM1, ICOS, PSAT1, BCL10, TIMP1, PLK1, TCL1A, IRF8, TRAF1, PLAG1, BCL2L1, ERVW-1,
RORB, PRKAR1A, EIF4A2, CD34, CXCR4, CD79B, ASPG, CSF3, INSR, HOXC6, TGFB1, MARCKSL1, H4C13, IL2RA, CAV3, ZNRD2, NLRP3, RAD50, LEPR, BAX, CD52, EPO, NLRP2, PEBP1, TNFRSF10B,
CDK6, FH, SPG7, FASLG, CYP1B1, IL4, LTK, ERBB2, CASP3, ARHGAP24, P2RX7, PAX5, CYP2C9, CXCL12, KMT2A, CARD11, AKT1, CD33, TNFSF13B, G6PD, TMED7, CALM2, IL2, CYP17A1, LGALS7,
RHOA, FCGR2A, ADAM12, CD47, HMGB1, EZH2, IFI27, TRIM13, LIMD1, CD55, GPT, LOC102724971, AURKA, LAIR1, TCF3, IL10, KMT5A, TAT, TYMS, CD37, CD19, LGALS7B, TP63, CTNNB1, BCL6,
ATM, PTPRC, HDAC9, CD40, IDO1, CALM1, TFRC, RORA, FCGR3B, HSPA4, MTOR, TNFRSF13C, TNFRSF10A, CXCR5, DYRK2, CFC1, PLEKHO1, FAS, VIPR1, NAT1, GPANK1, PDGFRA, MDM2, FCGR3A, CAMKMT,
BACH2, CEBPA, CDKN2B, CDC6, GPR34, ACE, KMT2D, SMUG1, DERL2, RNASE3, TBC1D9, MYC, VEGFA, RMDN2, ISL1, MFAP1, CXCL16, PML, ANPEP, CD28, H4C8, TNFRSF14, GSTM3, PARP1, SERPINA6,
BCL3, RPS6, HDAC6, NPR2, DCC, MRPL28, IGH, PROS1, LEP, CYP2E1, HPGDS, H4C2, TNFSF10, ORC4, CD40LG, SHMT1, DDIT3, PTPN13, CD274, IL10RA, TPX2, CDKN2A, CD22, SST, CCL21,
TYRO3, PCNA, SMARCAL1, TNFRSF1B, HSPD1, SLC16A1, ARR3, TSPAN7, NME1, SERPING1, ETS1, IL13, MOS, CTLA4, C6orf47, BCL2L11, MCAT, EIF4G1, KLRK1, AHR, SEMG1, NPAS2, FOXO1, H4C15, CMA1,
CCND1, FCGR1A, PIK3CD, GSTK1, H4C9, FGF2, CD38, ERCC2, HIC1, CCND3, PRRC2A, H4C4, IRF4, MDM4, SH2D1A, CLEC4D, NPY, MYCN, LOC102723407, MTHFR, PTEN, DNMT1, PLEKHG2, TP73, TJP1,
SMC4, H4C12, NR1I3, EIF4E, KRT20, NFKB1, MYD88, MCTS1, SRC, PTPN6, NPM1, MRE11, FGFR1, TNIP1, ACSBG1, CYP2B6, RRM1, GBA1, CXADR, XIAP, RTEL1, NCOR2, PIM1, MMP9, H4C1,
NPEPPS, SLCO1B1, TNF, GSTM1, KRIT1, MSH6, CD44, PSMD9, TMED7-TICAM2, H4C14, CD59, HSPH1, HOXC5, RAPH1, MMP1, CASR, CYBA, HRAS, KHDRBS1, TIMP2, CCND2, ISG20, COMT, TICAM2, HLA-G,
MMP2, GSTP1, HSPA1L, XRCC1, MAP2K1, TNFAIP3, FGFR4, B2M, PRL, CHEK2, KLRC4-KLRK1, BTK, PON1, ZMYM2, CSF3R, TMEM260, MSH2, MEF2B, H4C5, MCL1, ABCB1, SLCO6A1, GZMB, MTR, CASP8,
DCTN6, CRY2, H2AX, SUB1, CCR7, NXT1, LTA, ALK, H4C16, APRT, VDR, ANG, TNFAIP8, NAT2, H4C3, STAT3, MS4A1, ABCC1, RB1
